GO term: response to capsazepine
Species: Rattus norvegicus
Database: Gene Ontology annotations
Description: Any process that results in a change in state or activity of a cell or an organism (in terms of movement, secretion, enzyme production, gene expression, etc.) as a result of a capsazepine stimulus.
Identifier: GO:1901594
Parent terms: is a response to nitrogen compound; is a response to oxygen-containing compound
Aspect: biological process
Evidence codes: IMP mutant phenotype; ISO sequence orthology

Genes annotated directly (1):
- Trpv1 (transient receptor potential cation channel, subfamily V, member 1): involved in, IMP PMID:11226139; ISO
